Organism: Homo sapiens
Source: DSigDB
Evidence: kinase inhibitor profiling, Roche panel

Targets (12):
- LYN (LYN proto-oncogene, Src family tyrosine kinase): Ki 6.30957 nM
- AURKA (aurora kinase A): Ki 10.0 nM
- NTRK3 (neurotrophic receptor tyrosine kinase 3): Ki 2.51189 nM
- FLT1 (fms related receptor tyrosine kinase 1): Ki 0.251189 nM
- KIT (KIT proto-oncogene, receptor tyrosine kinase): Ki 7.94328 nM
- KDR (kinase insert domain receptor): Ki 3.98107 nM
- FYN (FYN proto-oncogene, Src family tyrosine kinase): Ki 12.5893 nM
- LCK (LCK proto-oncogene, Src family tyrosine kinase): Ki 1.58489 nM
- CSF1R (colony stimulating factor 1 receptor): Ki 2.51189 nM
- MAP4K5 (mitogen-activated protein kinase kinase kinase kinase 5): Ki 2.51189 nM
- BLK (BLK proto-oncogene, Src family tyrosine kinase): Ki 5.01187 nM
- ABL1 (ABL proto-oncogene 1, non-receptor tyrosine kinase): Ki 0.630957 nM

Compound: Kinome_490
